retromer, tubulation complex
Xenopus tropicalis, Gene Ontology annotations

The dimeric subcomplex of the retromer, believed to be peripherally associated with the membrane. This dimeric complex is responsible for remodeling endosomal membranes to form a tube-structure to which cargo molecules are selected for recycling. The budding yeast complex comprises Vps5p and Vps17p, and may contain multiple copies of a Vps5p/Vps17p dimer. The mammalian complex contains SNX1 or SNX2 dimerized with SNX5 or SNX6.

Identifier: GO:0030905
Synonyms: heterodimeric membrane-deforming retromer subcomplex; retromer complex, outer shell; SNX-BAR dimer
Parent terms: is a membrane protein complex; part of retromer complex
Aspect: cellular component
Evidence codes: IBA biological aspect of ancestor

Genes annotated directly (2):
- snx1 (sorting nexin 1): part of, IBA
- snx2 (sorting nexin 2): part of, IBA
